Compound: SGI-1776
Species: Homo sapiens
Database: DGIdb

Targets (7):
- FLT3 (fms related receptor tyrosine kinase 3): inhibitor; GuideToPharmacology, JAX-CKB
- HASPIN (histone H3 associated protein kinase): inhibitor; GuideToPharmacology
- JAK2 (Janus kinase 2): JAX-CKB
- PIM1 (Pim-1 proto-oncogene, serine/threonine kinase): inhibitor; ChEMBL, GuideToPharmacology, TdgClinicalTrial
- PIM2 (Pim-2 proto-oncogene, serine/threonine kinase): inhibitor; ChEMBL, GuideToPharmacology, TdgClinicalTrial
- PIM3 (Pim-3 proto-oncogene, serine/threonine kinase): inhibitor; ChEMBL, GuideToPharmacology, TdgClinicalTrial
- YES1 (YES proto-oncogene 1, Src family tyrosine kinase): DTC
